# protoporphyrinogen oxidase activity, oxygen as acceptor

Organism: Candida tropicalis MYA-3404
Source: Gene Ontology annotations
Aspect: molecular function
Evidence codes: IEA electronic annotation

Catalysis of the reaction: 3 O2 + protoporphyrinogen IX = 3 H2O2 + protoporphyrin IX.

Genes annotated directly (1):
- HEM14 (oxygen-dependent protoporphyrinogen oxidase): enables, IEA

Identifier: GO:0004729
Synonyms: oxygen-dependent protoporphyrinogen oxidase activity
Parent terms: is a oxidoreductase activity, acting on the CH-CH group of donors, oxygen as acceptor; is a protoporphyrinogen oxidase activity
